Organism: Rattus norvegicus
Source: Rat Genome Database disease ontology annotations
Evidence codes: ISO sequence orthology

Genes annotated directly (1):
- Lemd3 (LEM domain containing 3): ISO from ClinVar

Further genes annotated to more specific terms (1):
Eln

Disease: Osteopoikilosis
An osteosclerosis that results in numerous bone islands located in skeleton.
Identifier: DOID:11991
Synonyms: osteopoikiloses
Parent terms: is a osteosclerosis; is a connective tissue disease
Child terms with annotated genes: Isolated Osteopoikilosis (2); Melorheostosis with Osteopoikilosis (1)
